# intellectual disability-severe speech delay-mild dysmorphism syndrome

Organism: Xenopus laevis
Source: Alliance of Genome Resources disease annotations
Evidence codes: IEA electronic annotation

A syndromic intellectual disability characterized by global developmental delay with moderate to severe speech delay, dysmorphic craniofacial features, and gross motor skill delays that particularly affects expressive speech that has material basis in heterozygous mutation in the FOXP1 gene on chromosome 3p13.

Associated genes (2):
- foxp1.L (forkhead box P1 L homeolog): implicated via orthology, IEA based on FOXP1 (Hsa)
- foxp1.S (forkhead box P1 S homeolog): implicated via orthology, IEA based on FOXP1 (Hsa)

Identifier: DOID:0111331
Synonyms: FOXP1 haploinsufficiency; FOXP1-RELATED CONDITION; FOXP1-Related Neurodevelopmental Disorder; FOXP1 syndrome; IDDLA; intellectual developmental disorder with language impairment and with or without autistic features
Parent terms: is a autosomal dominant disease; is a syndromic intellectual disability; is a autistic disorder; is a Language Development Disorders
